Organism: Homo sapiens
Source: miEAA, NPInter mature

microRNAs (6):
hsa-miR-184 hsa-miR-18a-3p hsa-miR-18b-5p hsa-miR-4735-5p hsa-miR-613 hsa-miR-615-3p

microRNA set: ARHGAP5-AS1
